Relations of Homo sapiens TUBA4A in curated interaction databases, through Pathway Commons

TUBA4A interacts with AAR2 (BioGRID) [PMID 28515276]; ABCE1 (BioGRID) [PMID 34079125]; ACE2 (BioGRID) [PMID 36584595]; ACTB (HPRD) [PMID 11563969]; ACTN2 (IntAct) [PMID 16169070]; ADAMTS4 (IntAct/BioGRID) [PMID 28514442]; ADARB1 (BioGRID) [PMID 32433965]; AIFM1 (BioGRID) [PMID 33961781]; ALDH3B1 (BioGRID) [PMID 33961781]; ANG (IntAct) [PMID 28777577]; ANTXR1 (IntAct/BioGRID) [PMID 26186194, 28514442, 33961781]; AOPEP (IntAct/BioGRID) [PMID 28514442]; APC (BioGRID/HPRD) [PMID 11166179]; APP (IntAct) [PMID 32814053]; AQP3 (BioGRID) [PMID 33961781]; ARAF (IntAct/BioGRID) [PMID 25852190]; ARHGAP1 (HPRD) [PMID 14697242]; ARPC5 (IntAct/BioGRID) [PMID 28514442]; ARRB1 (IntAct/BioGRID) [PMID 17620599]; ARRB2 (IntAct/BioGRID) [PMID 17620599]; ARSG (IntAct/BioGRID) [PMID 28514442, 33961781]; ASH2L (BioGRID/HPRD) [PMID 12482968, 35831314]; ATG16L1 (BioGRID) [PMID 30196744]; ATOH1 (BioGRID) [PMID 27542412]; ATXN3 (BioGRID) [PMID 30455355].
TUBA4A interacts with AURKB (BioGRID) [PMID 34079125]; AVIL (IntAct/BioGRID) [PMID 28514442]; B3GAT1 (BioGRID) [PMID 33961781]; B3GNT2 (IntAct/BioGRID) [PMID 26186194, 28514442, 33961781]; B4GALT1 (HPRD) [PMID 7744867]; B4GALT2 (BioGRID) [PMID 33961781]; BACE2 (BioGRID) [PMID 33961781]; BAG1 (BioGRID) [PMID 34428256]; BAG6 (BioGRID) [PMID 31838060]; BAGE2 (BioGRID) [PMID 33961781]; BAP1 (BioGRID) [PMID 35446349]; BCAR1 (IntAct/HPRD) [PMID 16169070]; BCL2L1 (BioGRID) [PMID 27684187]; BMI1 (IntAct) [PMID 34316702]; BPNT1 (IntAct/BioGRID) [PMID 28514442]; BRCA1 (BioGRID/HPRD) [PMID 12353262, 26831064]; BRD7 (BioGRID) [PMID 30940648]; BRINP2 (IntAct/BioGRID) [PMID 28514442, 33961781]; BRINP3 (IntAct/BioGRID) [PMID 28514442, 33961781]; BSG (BioGRID) [PMID 28117675, 33961781]; BTF3 (BioGRID) [PMID 33644029]; BTK (IntAct/BioGRID) [PMID 21080425]; C1QA (BioGRID) [PMID 33961781]; C1orf115 (BioGRID) [PMID 33961781]; C1orf198 (BioGRID) [PMID 34079125].
TUBA4A interacts with C2CD2 (BioGRID) [PMID 33961781]; C2CD4A (BioGRID) [PMID 33961781]; C4orf17 (IntAct/BioGRID/HPRD) [PMID 16169070]; C5AR2 (IntAct/BioGRID) [PMID 28514442]; C6orf141 (IntAct/BioGRID) [PMID 28514442]; CACYBP (BioGRID) [PMID 34079125]; CAD (BioGRID) [PMID 22939629, 26344197]; CALB2 (HPRD) [PMID 10942575]; CAMK2A (IntAct/BioGRID) [PMID 31980649]; CAMSAP3 (BioGRID) [PMID 34079125]; CAND1 (IntAct/BioGRID) [PMID 21145461]; CAPS (BioGRID) [PMID 33961781]; CBFB (BioGRID) [PMID 31253590]; CBL (BioGRID) [PMID 36470425]; CCNJL (IntAct/BioGRID) [PMID 26186194, 28514442, 33961781]; CCP110 (BioGRID) [PMID 33961781]; CCT2 (BioGRID) [PMID 33961781, 34079125]; CCT3 (BioGRID) [PMID 33961781, 34079125]; CCT4 (BioGRID) [PMID 33961781, 34079125]; CCT5 (BioGRID) [PMID 34079125]; CCT6A (BioGRID) [PMID 33961781, 34079125]; CCT6B (BioGRID) [PMID 33961781]; CCT7 (IntAct/BioGRID) [PMID 28514442, 33961781, 34079125]; CCT8 (BioGRID) [PMID 34079125]; CD1A (BioGRID) [PMID 33961781].
TUBA4A interacts with CD3D (BioGRID) [PMID 33961781]; CD48 (BioGRID) [PMID 33961781]; CD79A (IntAct/BioGRID) [PMID 28514442]; CD79B (IntAct/BioGRID) [PMID 28514442, 33961781]; CD80 (BioGRID) [PMID 33961781]; CD81 (BioGRID) [PMID 23463506]; CDC20 (BioGRID) [PMID 23443559]; CDC5L (IntAct/BioGRID) [PMID 20467437]; CDHR4 (BioGRID) [PMID 33961781]; CDK13 (IntAct/BioGRID) [PMID 26186194, 28514442, 33961781]; CDK20 (BioGRID) [PMID 33961781]; CEACAM8 (BioGRID) [PMID 33961781]; CELA3A (IntAct/BioGRID) [PMID 28514442]; CEP57 (BioGRID) [PMID 23443559]; CEP76 (BioGRID) [PMID 23443559]; CEP97 (BioGRID) [PMID 33961781]; CFTR (IntAct) [PMID 29924966]; CHIA (IntAct/BioGRID) [PMID 28514442, 33961781]; CHMP4C (BioGRID) [PMID 31586073]; CHRM3 (IntAct/BioGRID) [PMID 28514442, 33961781]; CHRM4 (IntAct/BioGRID) [PMID 28514442, 33961781]; CKAP2 (BioGRID) [PMID 34079125]; CLEC16A (BioGRID) [PMID 36538041]; CLIC4 (HPRD) [PMID 11563969]; CLIP1 (IntAct) [PMID 16455083].
TUBA4A interacts with CNTNAP3 (BioGRID) [PMID 33961781]; COPE (BioGRID) [PMID 27684187]; COPS5 (IntAct/BioGRID) [PMID 21145461]; COPS6 (IntAct/BioGRID) [PMID 21145461]; CRISP2 (IntAct/BioGRID) [PMID 28514442, 33961781]; CRYL1 (BioGRID) [PMID 27684187]; CRYZ (BioGRID) [PMID 22863883]; CSNK1A1 (BioGRID) [PMID 27684187]; CST11 (BioGRID) [PMID 33961781]; CST9L (BioGRID) [PMID 33961781]; CTBP1 (IntAct) [PMID 31041561]; CTDSP1 (IntAct/BioGRID) [PMID 26186194, 28514442, 33961781]; CUL1 (IntAct/BioGRID) [PMID 21145461]; CUL2 (IntAct/BioGRID) [PMID 21145461]; CUL3 (IntAct/BioGRID) [PMID 21145461]; CUL4A (IntAct/BioGRID) [PMID 21145461]; CUL4B (IntAct/BioGRID) [PMID 21145461]; CUL5 (IntAct/BioGRID) [PMID 21145461]; CUL7 (BioGRID) [PMID 24711643]; CYLD (BioGRID) [PMID 27591049]; DAAM1 (IntAct/BioGRID) [PMID 28514442, 33961781]; DCDC2 (BioGRID) [PMID 34079125]; DCPS (BioGRID) [PMID 29478914]; DCTN1 (HPRD) [PMID 7878030]; DCUN1D1 (IntAct/BioGRID) [PMID 21145461].
TUBA4A interacts with DCX (BioGRID) [PMID 35952650]; DDX39A (IntAct/BioGRID) [PMID 26186194, 28514442, 32393512]; DDX39B (BioGRID) [PMID 27684187]; DEFB109B (BioGRID) [PMID 33961781]; DHDH (BioGRID) [PMID 33961781]; DLGAP5 (IntAct/BioGRID) [PMID 28514442, 33961781, 34079125]; DNAH5 (BioGRID) [PMID 34079125]; DNAJA1 (BioGRID) [PMID 35831314]; DNAJA2 (BioGRID) [PMID 33961781, 34079125]; DNAJB11 (IntAct/BioGRID) [PMID 26186194, 28514442, 33961781]; DNAL4 (BioGRID) [PMID 33961781]; DNASE2B (IntAct/BioGRID) [PMID 26186194, 28514442]; DOCK5 (IntAct/BioGRID) [PMID 28514442]; DOT1L (BioGRID) [PMID 35850772]; DPF3 (BioGRID) [PMID 35945219]; DYNC1LI1 (BioGRID) [PMID 34079125]; E2F1 (IntAct) [PMID 20195357]; EDN3 (BioGRID) [PMID 33961781]; EEF1A1 (BioGRID) [PMID 26344197]; EFNB3 (IntAct/BioGRID) [PMID 28514442]; EFTUD2 (BioGRID) [PMID 28515276]; EGFR (IntAct/BioGRID/HPRD) [PMID 16799092, 23956138, 24189400]; EGLN1 (BioGRID) [PMID 34079125]; EIF3F (BioGRID) [PMID 31527668]; EIPR1 (IntAct/BioGRID) [PMID 28514442].
TUBA4A interacts with EML4 (BioGRID) [PMID 34079125]; ENO1 (BioGRID) [PMID 34079125]; ENO2 (IntAct/BioGRID/HPRD) [PMID 16169070]; EPB41 (HPRD) [PMID 15184364]; EPHA7 (IntAct/BioGRID) [PMID 28514442, 33961781]; ERBB3 (IntAct/BioGRID) [PMID 24189400, 26186194, 28514442]; EZH2 (BioGRID) [PMID 36517590]; F12 (BioGRID) [PMID 33961781]; FAF2 (BioGRID) [PMID 26389662]; FANCD2 (BioGRID) [PMID 31180492]; FBXO25 (BioGRID) [PMID 20473970]; FBXW5 (BioGRID) [PMID 33961781]; FCN3 (BioGRID) [PMID 33961781]; FGFR1 (BioGRID) [PMID 18022941]; FKBP4 (BioGRID) [PMID 34079125]; FOLR1 (BioGRID) [PMID 34185411]; FOXD4 (BioGRID) [PMID 33961781]; FYN (HPRD) [PMID 8566014]; G3BP1 (BioGRID) [PMID 26777405]; GABARAP (IntAct) [PMID 20562859]; GABARAPL1 (IntAct) [PMID 20562859]; GABARAPL2 (IntAct) [PMID 20562859]; GABRA1 (BioGRID) [PMID 36030824]; GALNT10 (BioGRID) [PMID 33961781]; GATD1 (IntAct/BioGRID) [PMID 28514442, 33961781].
TUBA4A interacts with GBA1LP (BioGRID) [PMID 33961781]; GCC2 (BioGRID) [PMID 34079125]; GDF9 (IntAct/BioGRID) [PMID 28514442, 33961781]; GLMP (IntAct/BioGRID) [PMID 28514442, 33961781]; GML (IntAct/BioGRID) [PMID 28514442, 33961781]; GNAI2 (IntAct/HPRD) [PMID 16169070]; GPAA1 (HPRD) [PMID 12052837]; GPHN (HPRD) [PMID 1657993]; GPR12 (BioGRID) [PMID 33961781]; GRB2 (IntAct) [PMID 12577067]; GRIN2C (BioGRID) [PMID 33961781]; GRM7 (HPRD) [PMID 11953448]; GRWD1 (BioGRID) [PMID 29991511]; GTSE1 (BioGRID) [PMID 34079125]; GUCA1A (HPRD) [PMID 10037711]; GUCY2D (HPRD) [PMID 10037711]; GUSBP5 (BioGRID) [PMID 33961781]; GZMH (BioGRID) [PMID 33961781]; HAUS1 (BioGRID) [PMID 23443559]; HAUS2 (IntAct/BioGRID) [PMID 23443559, 24981860]; HCFC2 (IntAct/BioGRID) [PMID 28514442, 33961781]; HCST (BioGRID) [PMID 33961781]; HDAC4 (BioGRID) [PMID 27684187]; HDAC6 (IntAct/BioGRID/HPRD) [PMID 12024216, 35676659]; HEXIM1 (BioGRID) [PMID 29845934].
TUBA4A interacts with HEY1 (BioGRID) [PMID 27129302]; HLA-B (IntAct/BioGRID) [PMID 28514442, 33961781]; HMMR (BioGRID) [PMID 34079125]; HNRNPK (BioGRID) [PMID 26344197]; HSPA1A (BioGRID) [PMID 22863883]; HSPA1B (BioGRID) [PMID 22863883]; HSPA5 (BioGRID) [PMID 22863883]; HSPA7 (BioGRID) [PMID 22863883]; HSPA8 (BioGRID) [PMID 27684187]; HSPB1 (BioGRID) [PMID 26344197, 30669930]; HSPH1 (HPRD) [PMID 12749852]; HYAL1 (IntAct/BioGRID) [PMID 28514442]; ICAM1 (IntAct/BioGRID) [PMID 23463506, 28514442, 33961781]; ICAM5 (BioGRID) [PMID 33961781]; IGF1R (BioGRID) [PMID 27684187]; IGH (BioGRID) [PMID 33961781]; IGHM (BioGRID) [PMID 33961781]; IGSF8 (BioGRID) [PMID 23463506]; IL12RB1 (IntAct/BioGRID) [PMID 26186194, 28514442, 33961781]; IL17RA (IntAct/BioGRID) [PMID 28514442]; ILF3 (BioGRID) [PMID 22939629]; ILK (IntAct/BioGRID) [PMID 25852190]; INS (BioGRID) [PMID 32457219]; INSIG1 (BioGRID) [PMID 32322062]; INSIG2 (BioGRID) [PMID 32322062].
TUBA4A interacts with INSL5 (IntAct/BioGRID) [PMID 28514442]; INSYN2A (IntAct/BioGRID) [PMID 28514442]; IQCB1 (IntAct/BioGRID) [PMID 21565611]; IQCN (IntAct/BioGRID) [PMID 28514442]; IRAK2 (IntAct/BioGRID) [PMID 28514442]; ISLR (IntAct/BioGRID) [PMID 26186194, 28514442, 33961781]; ITGA9 (IntAct/BioGRID) [PMID 28514442]; ITLN1 (BioGRID) [PMID 33961781]; JAK3 (IntAct/BioGRID) [PMID 26496610]; JMY (BioGRID) [PMID 34079125]; JUN (IntAct) [PMID 25609649]; KATNA1 (IntAct) [PMID 26929214]; KATNAL1 (IntAct) [PMID 26929214]; KATNAL2 (IntAct) [PMID 26929214]; KATNB1 (IntAct) [PMID 26929214]; KATNBL1 (IntAct) [PMID 26929214]; KBTBD4 (BioGRID) [PMID 35379950]; KIF1B (BioGRID) [PMID 34079125]; KIF23 (BioGRID) [PMID 31586073]; KIR2DS3 (BioGRID) [PMID 33961781]; KLHL33 (IntAct/BioGRID) [PMID 28514442]; KLK11 (IntAct/BioGRID) [PMID 26186194, 28514442, 33961781]; KLK15 (IntAct/BioGRID) [PMID 28514442, 33961781]; KLK5 (IntAct/BioGRID) [PMID 26186194, 28514442, 33961781]; KLK6 (IntAct/BioGRID) [PMID 28514442].
TUBA4A interacts with KMT2C (HPRD) [PMID 12482968]; KMT2D (HPRD) [PMID 12482968]; LARP7 (BioGRID) [PMID 29845934]; LGALS2 (HPRD) [PMID 15129282]; LGALS7 (IntAct/BioGRID) [PMID 28514442]; LGALS7B (IntAct/BioGRID) [PMID 28514442]; LHPP (BioGRID) [PMID 33948363]; LIMK2 (IntAct/BioGRID) [PMID 25852190]; LIPH (IntAct/BioGRID) [PMID 28514442]; LOXL2 (BioGRID) [PMID 31409639]; LOXL4 (BioGRID) [PMID 33961781]; LPIN3 (BioGRID) [PMID 34079125]; LRP1 (IntAct/BioGRID) [PMID 28514442, 33961781]; LRRC23 (BioGRID) [PMID 33961781]; LRRC25 (BioGRID) [PMID 33961781]; LRRK2 (IntAct) [PMID 24275654, 31046837]; LTA (HPRD) [PMID 15129282]; LYPD1 (IntAct/BioGRID) [PMID 28514442, 33961781]; LYPD4 (IntAct/BioGRID) [PMID 28514442, 33961781]; LYZL2 (IntAct/BioGRID) [PMID 28514442]; MAD2L2 (IntAct/BioGRID) [PMID 29656893]; MADD (BioGRID) [PMID 33961781]; MAGEA8 (BioGRID) [PMID 33961781]; MAGED1 (IntAct/HPRD) [PMID 16169070]; MAGED2 (BioGRID) [PMID 23443559].
TUBA4A interacts with MAGT1 (BioGRID) [PMID 33961781]; MAP1A (HPRD) [PMID 9593747]; MAP1LC3A (IntAct/HPRD) [PMID 11278895, 20562859]; MAP1LC3B (IntAct/BioGRID) [PMID 20562859, 33545068]; MAP2K2 (IntAct/BioGRID) [PMID 28514442, 31980649, 33961781]; MAP2K5 (IntAct/BioGRID) [PMID 31980649]; MAP7 (BioGRID) [PMID 34079125]; MAP7D1 (BioGRID) [PMID 34079125]; MAP7D2 (BioGRID) [PMID 34079125]; MAP7D3 (BioGRID) [PMID 34079125]; MAPRE2 (BioGRID) [PMID 34079125]; MAPT (IntAct/BioGRID/HPRD) [PMID 9922135, 19681044, 24251416, 26269332, 29382714, 35063084]; MARK4 (HPRD) [PMID 14594945]; MBIP (IntAct/BioGRID) [PMID 28514442]; MCM2 (BioGRID) [PMID 25963833]; MELTF (BioGRID) [PMID 33961781]; MEPCE (BioGRID) [PMID 29845934]; METTL3 (IntAct/BioGRID) [PMID 29507755]; MFAP5 (BioGRID) [PMID 33961781]; MGARP (BioGRID) [PMID 33961781]; MGRN1 (BioGRID) [PMID 24556679]; MIER2 (IntAct/BioGRID) [PMID 28514442]; MLLT11 (BioGRID) [PMID 34079125]; MLST8 (IntAct/BioGRID) [PMID 28514442]; MMGT1 (BioGRID) [PMID 27342126].
TUBA4A interacts with MOV10 (BioGRID) [PMID 22658674]; MTNR1A (IntAct/BioGRID) [PMID 26514267]; MTUS1 (BioGRID) [PMID 34079125]; MUC20 (IntAct/BioGRID) [PMID 28514442, 33961781]; MYC (IntAct/BioGRID/HPRD) [PMID 7651436, 17314511, 21150319, 29467282]; MYH9 (BioGRID) [PMID 22939629]; MYO10 (BioGRID) [PMID 36861887]; NAAA (IntAct/BioGRID) [PMID 28514442, 33961781]; NCALD (HPRD) [PMID 11964161]; NCAPD3 (IntAct) [PMID 29028794]; NCOA6 (HPRD) [PMID 12482968]; NDUFA4 (BioGRID) [PMID 33961781]; NEDD8 (IntAct/BioGRID) [PMID 21145461]; NEK4 (IntAct/BioGRID) [PMID 25798074]; NFKB1 (IntAct) [PMID 25609649]; NFXL1 (BioGRID) [PMID 33961781]; NIT1 (IntAct/BioGRID) [PMID 28514442]; NOB1 (BioGRID) [PMID 34079125]; NPTN (BioGRID) [PMID 33961781]; NR2C2 (BioGRID) [PMID 30463901]; NSUN2 (IntAct/BioGRID) [PMID 28514442]; NSUN5P1 (BioGRID) [PMID 33961781]; NUDC (BioGRID) [PMID 34079125]; NUDCD2 (BioGRID) [PMID 32665550]; NUDCD3 (BioGRID) [PMID 34079125].
TUBA4A interacts with NUP210P1 (BioGRID) [PMID 33961781]; NXF1 (BioGRID) [PMID 22658674]; NXPH3 (IntAct/BioGRID) [PMID 26186194, 28514442, 33961781]; NYX (IntAct/BioGRID) [PMID 26186194, 28514442]; OBSCN (BioGRID) [PMID 33961781]; OBSL1 (BioGRID) [PMID 24711643, 31343991]; OGT (BioGRID) [PMID 32994395]; OPRL1 (BioGRID) [PMID 33961781]; OSTM1 (BioGRID) [PMID 33961781]; P2RY10 (BioGRID) [PMID 33961781]; PCBP1 (BioGRID) [PMID 27684187]; PCNA (IntAct) [PMID 26030842]; PDCL3 (BioGRID) [PMID 34079125]; PDRG1 (BioGRID) [PMID 34079125]; PEX14 (IntAct/BioGRID) [PMID 21525035]; PFDN2 (BioGRID) [PMID 34079125]; PFDN4 (HPRD) [PMID 14634002]; PFDN5 (BioGRID) [PMID 34079125]; PFDN6 (BioGRID) [PMID 34079125]; PGAM2 (BioGRID) [PMID 34079125]; PGK1 (BioGRID) [PMID 22939629]; PHB1 (BioGRID) [PMID 27025967]; PHF12 (BioGRID) [PMID 26841866]; PHLPP1 (BioGRID) [PMID 33397691]; PIGK (HPRD) [PMID 12052837].
TUBA4A interacts with PIGS (HPRD) [PMID 12052837]; PIGT (HPRD) [PMID 12052837]; PIH1D1 (BioGRID) [PMID 34079125]; PKM (BioGRID) [PMID 26344197]; PLA2G10 (IntAct/BioGRID) [PMID 28514442]; PLAUR (IntAct/BioGRID) [PMID 28514442]; PLD2 (BioGRID) [PMID 33961781]; PLEKHA4 (BioGRID) [PMID 31091453]; PLEKHA5 (BioGRID) [PMID 34079125]; PLEKHG7 (IntAct/BioGRID) [PMID 28514442]; PLK1 (HPRD) [PMID 10191277]; POC5 (IntAct) [PMID 30845169]; POLH (IntAct/BioGRID) [PMID 28514442]; POLR2B (BioGRID) [PMID 22939629, 26344197]; POLR3E (IntAct/BioGRID) [PMID 28514442]; PPP2R2A (BioGRID) [PMID 19156129]; PPP4R1 (BioGRID) [PMID 34079125]; PPP4R1L (BioGRID) [PMID 33961781]; PPP6C (BioGRID) [PMID 27684187]; PRDM16 (BioGRID) [PMID 30462309]; PRG2 (IntAct/BioGRID) [PMID 26186194, 28514442, 33961781]; PRG3 (IntAct/BioGRID) [PMID 28514442]; PRKAB1 (IntAct/BioGRID) [PMID 28514442]; PRKAB2 (IntAct) [PMID 24625528]; PRKCB (IntAct/BioGRID) [PMID 31980649].
TUBA4A interacts with PRKCSH (IntAct/BioGRID) [PMID 28514442]; PRKCZ (BioGRID) [PMID 29491746]; PRKN (BioGRID/HPRD) [PMID 12716939, 24244333]; PRNP (IntAct/BioGRID) [PMID 29791485]; PRODH (IntAct/BioGRID) [PMID 28514442]; PROZ (IntAct/BioGRID) [PMID 28514442, 33961781]; PRPF8 (BioGRID) [PMID 26344197, 28515276]; PRPS1 (BioGRID) [PMID 22863883]; PRSS50 (BioGRID) [PMID 33961781]; PRTN3 (BioGRID) [PMID 33961781]; PSEN1 (IntAct) [PMID 27036734]; PSG1 (IntAct/BioGRID) [PMID 28514442]; PSMC4 (BioGRID) [PMID 22939629, 34079125]; PSMD1 (BioGRID) [PMID 22939629, 26344197]; PTK6 (IntAct/BioGRID) [PMID 31980649]; QKI (BioGRID) [PMID 33961781]; RAB8B (HPRD) [PMID 12639940]; RAC1 (HPRD) [PMID 8631991]; RACGAP1 (HPRD) [PMID 11942621]; RAF1 (IntAct/BioGRID) [PMID 31980649]; RAMP3 (BioGRID) [PMID 33961781]; RAN (IntAct) [PMID 29748336]; RBBP5 (BioGRID/HPRD) [PMID 12482968, 35831314]; RBM23 (BioGRID/HPRD) [PMID 16169070]; RBM39 (BioGRID) [PMID 28302793].
TUBA4A interacts with RC3H1 (BioGRID) [PMID 30209976]; RC3H2 (BioGRID) [PMID 30209976]; RHBDF2 (BioGRID) [PMID 33961781]; RIN3 (BioGRID) [PMID 32552912]; RIOK1 (BioGRID) [PMID 21081503]; RMC1 (IntAct/BioGRID) [PMID 33144569]; RNF31 (BioGRID) [PMID 27545878]; RNF43 (BioGRID) [PMID 35676246]; RPA1 (BioGRID) [PMID 24332808]; RPA2 (BioGRID) [PMID 24332808]; RPA3 (BioGRID) [PMID 24332808]; RPL12 (IntAct) [PMID 16169070]; RPL28 (IntAct/BioGRID) [PMID 28514442]; RPS14 (BioGRID) [PMID 35952650]; RPS27 (IntAct/BioGRID) [PMID 28514442, 33961781]; RPS27A (BioGRID) [PMID 22863883]; RPS3A (BioGRID) [PMID 34079125]; RTN4 (HPRD) [PMID 12377379]; RUVBL1 (BioGRID) [PMID 26344197]; RUVBL2 (BioGRID) [PMID 26344197]; S100A8 (IntAct/HPRD) [PMID 16169070]; SAMHD1 (BioGRID) [PMID 31797533]; SCGB2A2 (BioGRID) [PMID 33961781]; SENP3 (BioGRID) [PMID 33961781]; SENP5 (BioGRID) [PMID 33961781].
TUBA4A interacts with SERPINB11 (IntAct/BioGRID) [PMID 28514442]; SERPINF1 (IntAct/BioGRID) [PMID 28514442]; SF3B3 (BioGRID) [PMID 33961781]; SH2D3C (IntAct/BioGRID) [PMID 31980649]; SH3D19 (BioGRID) [PMID 34079125]; SIAH1 (HPRD) [PMID 11146551]; SIK2 (IntAct/BioGRID) [PMID 25852190]; SIMC1 (IntAct/HPRD) [PMID 16169070]; SIRT2 (BioGRID/HPRD) [PMID 12620231]; SIRT6 (IntAct/BioGRID) [PMID 28514442]; SKA1 (IntAct) [PMID 17093495]; SKI (BioGRID) [PMID 25670202]; SLAIN2 (BioGRID) [PMID 34079125]; SLAMF1 (IntAct/BioGRID) [PMID 26186194, 28514442]; SLC15A1 (IntAct/BioGRID) [PMID 28514442, 33961781]; SLC16A11 (IntAct) [PMID 28666119]; SLC18A1 (IntAct/BioGRID) [PMID 28514442]; SLC25A1 (BioGRID) [PMID 27684187]; SLC25A18 (BioGRID) [PMID 33961781]; SLC27A2 (BioGRID) [PMID 33961781]; SLURP1 (BioGRID) [PMID 33961781]; SMAD1 (IntAct) [PMID 17183365]; SMAD2 (IntAct) [PMID 20195357]; SNCA (IntAct/BioGRID) [PMID 18614564]; SNW1 (IntAct/BioGRID) [PMID 20467437].
TUBA4A interacts with SNX21 (IntAct/BioGRID) [PMID 28514442, 33961781]; SNX6 (BioGRID) [PMID 33961781]; SOX2 (IntAct/BioGRID) [PMID 23667531, 34732716]; SPG7 (BioGRID) [PMID 33961781]; SPRTN (BioGRID) [PMID 33567341]; SRC (IntAct/BioGRID) [PMID 31980649]; SRRM2 (BioGRID) [PMID 16159877]; SSR2 (BioGRID) [PMID 33961781]; ST14 (BioGRID) [PMID 33961781]; ST8SIA4 (IntAct/BioGRID) [PMID 28514442, 33961781]; STARD13 (IntAct/HPRD) [PMID 14697242]; STAU1 (BioGRID) [PMID 23125841]; STIP1 (BioGRID) [PMID 34079125]; STK4 (IntAct) [PMID 23386615]; STXBP1 (BioGRID) [PMID 12963086]; SUGT1 (BioGRID) [PMID 34079125]; SUMO2 (BioGRID) [PMID 32786267]; SURF1 (BioGRID) [PMID 33961781]; SUSD4 (IntAct/BioGRID) [PMID 28514442]; SYK (HPRD) [PMID 8617742]; TAOK2 (HPRD) [PMID 12639963]; TBCB (IntAct/BioGRID/HPRD) [PMID 9265649, 28514442, 33961781]; TBCE (HPRD) [PMID 9265649]; TBL1Y (IntAct/BioGRID) [PMID 28514442]; TCP1 (BioGRID/HPRD) [PMID 9885248, 33961781, 34079125].
TUBA4A interacts with TCP11L1 (BioGRID) [PMID 33961781]; TCP11L2 (IntAct/BioGRID) [PMID 28514442, 32296183, 33961781]; TES (BioGRID) [PMID 28378594]; TFCP2 (BioGRID) [PMID 31501420]; TGFB1 (BioGRID) [PMID 27684187]; THBS3 (IntAct/BioGRID) [PMID 26186194, 28514442, 33961781]; TIPARP (BioGRID) [PMID 35439318]; TKT (IntAct/BioGRID) [PMID 28514442]; TM4SF1 (IntAct/HPRD) [PMID 16169070]; TMCO3 (IntAct/BioGRID) [PMID 28514442]; TMEM108 (IntAct/BioGRID) [PMID 28514442, 33961781]; TMEM25 (IntAct/BioGRID) [PMID 26186194, 28514442, 33961781]; TMEM263 (BioGRID) [PMID 33961781]; TMPRSS5 (BioGRID) [PMID 33961781]; TNPO1 (BioGRID) [PMID 26344197]; TOMM22 (IntAct/BioGRID) [PMID 28514442, 34079125]; TP53 (BioGRID) [PMID 23443559, 32807901]; TPT1 (IntAct) [PMID 27607350]; TRAC (IntAct/BioGRID) [PMID 26186194, 28514442, 33961781]; TRAV20 (BioGRID) [PMID 33961781]; TRIM25 (IntAct) [PMID 22810585]; TRIM28 (BioGRID) [PMID 29955894]; TRIM36 (BioGRID) [PMID 34079125]; TRIM67 (BioGRID) [PMID 36215168]; TRIP4 (BioGRID) [PMID 27684187].
TUBA4A interacts with TSHB (IntAct/BioGRID) [PMID 28514442]; TSHR (IntAct/BioGRID) [PMID 28514442]; TTC4 (BioGRID) [PMID 34079125]; TTC5 (IntAct/BioGRID) [PMID 28514442, 33961781]; TUBA1A (IntAct/BioGRID) [PMID 22863883, 22939629, 28514442, 29568061, 33961781]; TUBA1B (BioGRID) [PMID 33961781]; TUBA1C (IntAct/BioGRID) [PMID 22863883, 22939629, 28514442, 33961781]; TUBA4B (BioGRID) [PMID 22863883]; TUBAL3 (BioGRID) [PMID 33961781]; TUBB (BioGRID/HPRD) [PMID 7878030, 12052837, 12482968, 22863883, 22939629, 26344197 and 3 more]; TUBB2A (BioGRID) [PMID 22863883, 22939629, 26344197]; TUBB2B (BioGRID) [PMID 26344197]; TUBB3 (IntAct/BioGRID) [PMID 22939629, 26344197, 28514442, 33961781]; TUBB4A (BioGRID) [PMID 26344197]; TUBB4B (BioGRID) [PMID 22863883, 22939629]; TUBB6 (BioGRID) [PMID 22863883]; TUBB7P (BioGRID) [PMID 22939629]; TUBG1 (BioGRID) [PMID 23443559]; TUBGCP2 (BioGRID) [PMID 23443559]; TULP2 (IntAct/BioGRID) [PMID 28514442, 33961781]; TXNDC15 (IntAct/BioGRID) [PMID 26186194, 28514442]; TXNDC9 (IntAct/BioGRID) [PMID 28514442, 33961781, 34079125]; TXNRD1 (BioGRID) [PMID 22863883]; TYK2 (IntAct/BioGRID) [PMID 25852190]; UBE2O (BioGRID) [PMID 34921745].
TUBA4A interacts with UBE3D (IntAct/BioGRID) [PMID 28514442, 33961781]; UCHL3 (BioGRID) [PMID 30559450]; UCHL5 (BioGRID) [PMID 21800051]; UGGT2 (BioGRID) [PMID 33961781]; UNC45A (BioGRID) [PMID 34079125]; VASN (IntAct/BioGRID) [PMID 28514442, 33961781]; VAV1 (HPRD) [PMID 8530437]; VBP1 (BioGRID) [PMID 34079125]; VCAM1 (IntAct/BioGRID) [PMID 28514442, 33961781]; VCP (BioGRID) [PMID 35562734]; VDAC1 (HPRD) [PMID 12087096]; VEPH1 (BioGRID) [PMID 33961781]; VHL (BioGRID) [PMID 21942715]; VIRMA (BioGRID) [PMID 29507755]; VSIG1 (IntAct/BioGRID) [PMID 28514442]; WDR5 (BioGRID) [PMID 33022573]; WNT7A (IntAct/BioGRID) [PMID 28514442, 33961781]; XPO1 (BioGRID) [PMID 26673895]; YAP1 (BioGRID) [PMID 31501420]; YBX1 (BioGRID) [PMID 22863883]; YWHAG (HPRD) [PMID 15324660]; YWHAZ (HPRD) [PMID 11563969]; ZAP70 (HPRD) [PMID 8530437]; ZC2HC1A (BioGRID) [PMID 34079125]; ZC2HC1B (BioGRID) [PMID 33961781].
TUBA4A interacts with ZEB1 (BioGRID) [PMID 34462429]; ZHX1-C8orf76 (BioGRID) [PMID 33961781]; ZRANB1 (BioGRID) [PMID 35944360].
TUBA4A is in a complex with ASH2L (CORUM) [PMID 12482968]; KMT2C (CORUM) [PMID 12482968]; KMT2D (CORUM) [PMID 12482968]; NCOA6 (CORUM) [PMID 12482968]; RBBP5 (CORUM) [PMID 12482968]; TUBB (CORUM) [PMID 12482968].